positive regulation of proteoglycan biosynthetic process
Rattus norvegicus, Gene Ontology annotations

Any process that activates or increases the frequency, rate or extent of the chemical reactions and pathways resulting in the formation of proteoglycans, any glycoprotein in which the carbohydrate units are glycosaminoglycans.

Identifier: GO:1902730
Synonyms: positive regulation of proteoglycan anabolism; positive regulation of proteoglycan biosynthesis; positive regulation of proteoglycan formation; positive regulation of proteoglycan synthesis; up regulation of proteoglycan anabolism; up regulation of proteoglycan biosynthesis
Parent terms: is a positive regulation of glycoprotein biosynthetic process
Regulates: positively regulates proteoglycan biosynthetic process
Child terms with annotated genes: positive regulation of heparan sulfate proteoglycan biosynthetic process (3)
Aspect: biological process
Evidence codes: ISO sequence orthology

Genes annotated directly (2):
- Slc2a10 (solute carrier family 2 member 10): acts upstream of or within, ISO
- Mustn1 (musculoskeletal, embryonic nuclear protein 1): acts upstream of or within, ISO

Further genes annotated to more specific terms (3):
- Ctnnb1 (catenin beta 1)
- Pxylp1 (2-phosphoxylose phosphatase 1)
- Tcf7l2 (transcription factor 7 like 2)
